PMC4591011-pone.0138799.s014.xlsx-Sheet1-Genes Down Regulated In SF Ovary
Homo sapiens, Enrichr library Rummagene signatures

Study: PMC4591011
Set type: gene sets mined from supplementary tables of open-access papers
Resource: https://rummagene.com/

Labelled down (95):
CYBA CPB2 ARID3C CRYL1 CHST12 TMEM200C DNPEP PSMB10 B3GAT1 SLC25A53 BLVRB CA4 THRSP SLC1A1 IFT43 KLF10 OSR2 TAC3 PRR14L TAPBPL CEP57 SNAI2 MRPL36 NOTO FAM167A
FRS3 ADSS1 PCOLCE2 COMMD3 PDYN LECT2 LPCAT4 BBS12 HNMT HACD1 DMBX1 DCAKD SFRP5 GNB4 C2CD4A SMAD9 WNT11 KLHL10 CKB LIPH CBX8 ASB6 PKD2L1 ANXA3 MT-ND6
DHRS7 GLIPR2 GNB1L NAPEPLD PGLYRP1 ANXA9 GEM EDN1 EEF1AKMT1 HSPB8 PTH2 BHLHA15 FAM234B TGS1 UNC45B NIPSNAP3A CMBL NAPSA ADAM15 TBX3 TMPRSS7 NDUFA5 NPB MT-CYB PFDN1
LRRC34 FOXA1 GPR132 SOX17 MRPL52 CDO1 NIPSNAP3B CEBPA MT-ND5 ECHDC3 RANGRF PLIN2 FOSL2 SYCE2 KHK MORN3 ABI3 HSD17B14 FGD2 RNF32
